Organism: Caenorhabditis elegans
Source: Alliance of Genome Resources disease annotations
Evidence codes: IEA electronic annotation

Associated genes (4):
- cln-3.1 (Battenin): implicated via orthology, IEA based on Cln3 (Dme)
- cln-3.2 (Battenin): implicated via orthology, IEA based on Cln3 (Dme)
- cln-3.3 (Battenin): implicated via orthology, IEA based on Cln3 (Dme)
- ppt-1 (Palmitoyl-protein thioesterase 1): implicated via orthology, IEA based on PPT1 (Hsa), Ppt1 (Dme), Ppt1 (Mmu)

Disease: neuronal ceroid lipofuscinosis 1
A neuronal ceroid lipofuscinosis that is characterized by variable age of onset of symptoms (progressive dementia, seizures, and progressive visual failure) and lipopigment pattern of granular osmiophilic deposits, and has material basis in homozygous or compound heterozygous mutation in the PPT1 gene on chromosome 1p34.
Identifier: DOID:0110721
Synonyms: CLN1; INCL; infantile neuronal ceroid lipofuscinosis (INCL); neuronal ceroid lipofuscinosis 1, infantile; neuronal ceroid lipofuscinosis 1, variable age of onset; neuronal ceroid lipofuscinosis, infantile
Parent terms: is a autosomal recessive disease; is a neuronal ceroid lipofuscinosis
